# Carotid Stenosis

Organism: Homo sapiens
Source: Harmonizome dataset DisGeNET Gene-Disease Associations
Set type: disease
Association: gene-disease associations curated from genetic association studies
Measurement: genetic association by data aggregation from genome-wide association and other genetic association studies

Genes (125):
ABCA1 ACE ACTB ADAM22 ADAM8 ADAMTS4 ADIPOQ AGR2 ANGPT1 ANGPT2 ANXA1 APOB APOE BCAR1 BPIFB4 C11orf96 CAD CCR5 CD14 CD68 CD74 CHIT1 CLEC11A CLU CNP
CRP CSE1L CTNND1 CXCL9 CXCR4 CYP2C19 DHX40 EGF ETS1 F2 F3 F5 FABP2 FABP4 FASLG FBN2 FCGR3A FCGR3B GABPA HABP2 HIF1A HMOX1 HP HSPA1A HSPA1B
HSPA2 IGF1 IL10 IL17D IL18 IL18BP IL27 IL4 IL6 ITGB3 LCN2 LEP LGMN LIPC LMNA LPA LPL MAS1 MDC1 MFN2 MMP1 MMP12 MMP2 MMP3 MMP9
MPZL2 MT2A MTHFR NFE2L2 NPY NUCB2 P2RY1 PADI4 PCSK9 PCYT1A PLA2G7 PON1 PPIA PPIG PROC PROCR RARRES2 REN SACM1L SERPINE1 SETD2 SHOC1 SLC26A4 SLC39A2 SMS
SMUG1 SOD3 SORL1 SPP1 ST8SIA4 TGFB1 THBD TIMP1 TIMP4 TLN1 TLR2 TLR4 TM7SF2 TNF TNFRSF11B TREM1 TREM2 TSPO VCAM1 VDR VEGFA VPS51 VWF YY1AP1 ZMPSTE24

Link: https://www.disgenet.org/browser/0/1/0/C0007282
